Organism: Homo sapiens
Source: Enrichr library Rare Diseases GeneRIF ARCHS4 Predictions
Set type: genes associated with a disease
Resource: https://www.ncbi.nlm.nih.gov/gene/about-generif

Genes (200):
A1CF, A2M, AADAC, ABCC2, ABCC6, ABCG8, ACOX1, ACSL4, ACSL5, ADH6, AGFG2, AGT, AHSG, AKR1C3, ALAS1, ALB, ALDH3A2, ALDOB, AMBP, ANG, ANPEP, ANXA4, AOX1, APOA2, APOB,
APOC1, APOC3, APOC4-APOC2, APOE, APOH, APOM, ASGR1, ASGR2, ATRN, C1orf115, C1S, C2, C2CD2, C2orf72, C3, C4A, C4B, C5, C7, CCL15-CCL14, CDHR2, CES2, CFB, CFI, CIDEB,
CIMIP2B, CLRN3, COBLL1, CREB3L3, CTSA, CYP11A1, CYP11B1, CYP17A1, CYP21A2, CYP27A1, CYP2C18, CYP4F12, CYP4F2, DHCR24, DPP4, DUSP9, ENTPD5, EPHX1, EPS8L3, F10, F11, F2, F5, F7, FABP1,
FDX1, FDXR, FGA, FGB, FGFR4, FGG, FGL1, FMO5, FNDC3B, FOXO4, FREM2, FTCD, G6PC1, GASK1B, GATA4, GATA6, GBA3, GJB1, GK, GLYCTK, GNRHR, GNS, GRAMD1B, GSTA1, H6PD,
HGD, HKDC1, HNF4A, HNMT, HPGD, HPN, HSD11B1, HSD3B2, IL13RA1, INHA, ISM2, ITIH2, ITIH3, KCNK3, KCNQ1, KHK, LDLR, LYVE1, MAN1A1, MAOA, MAT1A, MC2R, MERTK, MLXIPL, MOGAT2,
MST1, MST1P2, MTTP, NPC1, NR1H4, NR1I2, NR5A1, NRK, OAF, OSGIN1, OTC, PAH, PAPSS2, PBLD, PCK1, PCK2, PCSK6, PEG3, PLD1, POR, PRAP1, PROC, PRODH2, PTPRH, RAB20,
RBM47, REEP6, RGN, RNF128, RP11-407N17.3, RP11-903H12.5, RRBP1, SCARB1, SEC16B, SELENOP, SEMA4G, SERPINA1, SERPINA11, SERPINA5, SERPINA7, SERPIND1, SERPINF1, SERPINF2, SLC23A2, SLC2A2, SLC35F5, SLC38A3, SLC39A14, SLC39A5, SLC40A1,
SLC46A3, SLC47A1, SLC5A9, SLCO2B1, SMLR1, SMPDL3A, SNTB1, SOAT1, STAR, SULT2A1, TAB3, TBX3, TF, TGFBR3, TM4SF5, TMBIM1, TMEM176A, TMEM37, TNS3, TNXA, TRIM15, UGT2A3, UGT2B10, UGT2B7, VIL1

Gene list: Dosage-sensitive sex reversal
